# ZNF100 (zinc finger protein 100)

Organism: Homo sapiens
Source: ChEA3 tissue library, hematopoietic
Content: genes co-expressed with the factor in samples of this tissue

Co-expressed genes (300):
RP11-407N8.4, RP11-722G7.1, RP11-87N3.6, TRAV37, ZNF382, RP13-577H12.3, AP000867.14, ARSG, NAB1, RP11-165D20.1, RP11-46D6.5, MTND1P31, BTF3L4P4, RP11-49G2.4, TRIM41, OR4C10P, RP11-698E18.1, CFAP107, EPHA5, DUXAP11, RP11-638O6.1, RP11-402P6.5, AP006288.1, MTCO3P44, GPR83,
AKAP3, RP11-167N4.5, NEK4P2, MTND3P5, RP11-267M23.7, MC3R, PLEKHH2, MED15P9, STK31, PRSS29P, CCDC62, ACTR3C, NUDT6, DIS3L2, CTD-2347I17.1, DRAXIN, KIFBP, CEP162, MYCBPAP, RP3-406C18.2, SPIRE2, XKR5, RP1-73A14.1, FLT3LG, C2CD3,
ADGRF5P2, SSTR2, RP1-249C1.1, PROSER3, HAMP, VSIG1, CA13, ARL5AP3, IFT38, RP11-640I15.2, RP11-318I4.2, AC007253.1, EXOC3L2, TLCD2, NLRP2, AC016712.1, SPIN2A, HCRTR1, TACC2, FER1L4, RP1-145M24.1, HMGB1P41, CEP112, MS4A18, GHR,
GOLGA2P2Y, CHST6, CTBP2P4, FTLP19, RP11-502F1.2, SLC12A3, SNTG1, GLB1L3, IFT81, RP11-449J3.3, RP11-1348G14.1, RAB9AP4, RP11-536C10.12, PCDHB1, CELA2A, CYP4F62P, GPALPP1, SALL4P2, FBXO48, STRA6, ESYT3, CYP4F8, DNAJC18, CA5A, STK33,
PIGR, SCD5, ARL2BPP5, MOGAT3, NPFFR1, OPRD1, ACBD7, ADAMTSL3, RERG, TMC7, LA16C-60G3.8, AC083862.6, RP3-364H10.1, RBM22P2, FBXO27, CFAP70, PDE4C, AC073065.3, RIMS2, RP3-495O10.1, RP5-1000K24.2, CLCN2, SLC30A2, MGAT4C, EIF2AK2,
HUNK, MDS2, TRPM6, WDR55, RP11-333E13.4, EXD1, PCDHA4, TSPAN14, ADAMTS16, VMP1, HES2, WDR17, ZBTB8A, ZNF483, KIF1C, CTRC, AC092570.1, CTD-2396E7.7, KCNK3, ZNF793, SLC36A3, CHST5, MTATP6P25, YWHAQP5, ZNF19,
ZNF140, PIF1, SPATA6L, MYH7B, CCDC40, TRIM72, SULT2A1, CARNS1, AC110926.4, FAR2P4, GRAMD4P3, MOBP, SYNPO2L, LASP1NB, CAMK2B, MPV17L, FRMPD3, CDKL5, NOTO, RAD52, AL645728.1, TECPR2, RP11-137F15.1, STSP1, CTD-2132H18.5,
PKD1L2, LCA5L, RPLP0P2, HDIP1, ADAMTS7P4, RPS3AP6, ABCB5, KCNE4, ZNF843, ADCY1, CHDH, NR1I3, CPT1C, ZNF225, ZNF716, MTCO1P29, SLC25A34, PRR27, NOXRED1, BHMT2, IL17RD, GGT6, CFAP74, CCDC27, CDRT4,
DACT3, TCF23, TMEM210, OLAH, WTIP, LETM2, CA14, RILPL1, AP4S1, NUGGC, PTPN3, KIR3DX1, SCRG1, PLA2G4C, CYP21A2, MCM8, C3orf70, TSPAN10, ZNF276, CA6, ZNF713, A1BG, RAD51B, MPLKIP, AC025335.1,
KRTAP13-1, ZNF839P1, BCAS1, SLC27A1, SLC25A16, STMND1, HCAR1, SLC28A2, ASB18, IGKV2-36, SAMD5, RP11-579O24.1, CREG2, SVOP, GNA14, RP5-945F2.1, DENND2A, ASRGL1, PDE6A, RPS3AP5, CFAP221, AP3S2, CATSPERB, CACNA1A, RP11-455G16.1,
TTC16, OR5K4, RP4-701O16.5, SLC1A2, CELA3B, DLG2, EFCAB12, CATSPERG, GBP6, KLC3, KSR2, ADNP, PHF7, KCTD19, BMP7, RPP14, FARP1, PLPP2, LRRC74BNL, TFAP4, GALR1, RP11-15G8.1, SLC29A4, CX3CL1, SLITRK2,
TRIM64C, ASGR1, ADAMTS4, MARVELD3, HAP1, PRKN, ZNF774, SCN3B, PROM2, SIM2, GTF2IRD1, RP11-357J22.1, CTB-159G17.3, ARHGEF4, RPL34P27, AL353662.1, FUT2, FITM2, TTYH1, RP11-484L7.1, ZNF556, RP11-58E21.1, USP32, HMGB1P39, FBXW10
